Set: THRA (human)
Species: Homo sapiens
Database: Enrichr library TRANSFAC and JASPAR PWMs
Set type: genes with a predicted binding motif of a transcription factor near the promoter
Resource: http://jaspar.genereg.net/html/DOWNLOAD/

Genes (271):
MARCHF7, ABCA4, ACKR2, ACRBP, ACTA1, ADAMTS2, ADH7, AFG2A, AGPAT3, AHCYL2, AKR1B1, ALAS2, ALOX5, ANKRD1, ANKRD10, ANKRD39, ANO4, ANPEP, ANTXR1, AP1G2, APOA1, ASRGL1, ATP1B2, ATP6V1A, AVIL,
BCHE, BCL2L13, BEND4, BEST1, BLM, BOD1, BRD2, BROX, C19orf38, C2CD5, C9orf72, CA13, CACNG7, CAPNS2, CBLC, CCDC33, CCDC47, CCDC51, CCHCR1, CCT6A, CDC42, CDK9, CEBPB, CHST9, CLCNKA,
CLCNKB, CLDND1, CLSPN, COMMD5, CPS1, CSE1L, CSN3, CTSH, CYSTM1, DBP, DDB1, DDX42, DECR2, DIO1, DIS3L, DRC8, EDC4, EFR3A, EID1, EOLA1, EPN1, ERBB4, ERMAP, ETNK1, EVX1,
FAM111A, FAM174A, FAM181A, FAM184A, FAM228A, FCN3, FCRL4, FGF21, FIZ1, FRMD4B, FUT1, GAREM2, GIMAP2, GJB4, GJB6, GLI4, GML, GOPC, GZMA, GZMH, H2AB1, H2AB3, HDGFL3, HDHD2, HEMGN,
HEXB, HHIP, HNRNPA1L2, HNRNPU, HOXA3, IFNA13, IFT27, IKZF4, IL1B, IL1RAPL1, IP6K1, IQUB, IRF2BPL, ITGAL, ITPRID2, JAM2, KCNIP1, KCNK16, KCTD3, KDF1, KIF21A, KLRC1, KRI1, KRT2, KRTAP10-6,
KRTAP3-1, KRTAP4-2, KRTAP4-4, KRTAP5-2, KXD1, LAPTM5, LARGE2, LILRB4, LINC02897, LIPC, LIPE, LNPK, LOC730755, LPAR3, LRMDA, LRRC73, LRRFIP1, MCRS1, MEIOC, MET, MGAT4C, MMP3, MOBP, MTDH, MYO18A,
MYO7B, NCK2, NCOA2, NIPAL4, NLRP4, NOL4L, NPAS2, NR2C2, NR2C2AP, NRIP1, NSFL1C, NSMCE3, NTF4, NUDT7, OAZ3, OSBPL10, OSBPL1A, OXR1, PAICS, PALS2, PASK, PCDHAC2, PCK1, PCM1, PCTP,
PDE2A, PDSS1, PHF23, PI15, PLA2G4A, PLD3, PLEKHG6, PLOD3, PLSCR2, POFUT1, PPP1R7, PRAMEF12, PRDM15, PRDM4, PRDM7, PRKAR1A, PSMD9, PTPN6, RABIF, RARB, RDM1, REG4, REPS2, RGS21, RHOBTB3,
RNF180, RNF181, RNF25, RP1L1, RPL26, RXRA, SAA4, SAMD5, SAT2, SCAP, SCOC, SDHD, SERPINA4, SHBG, SHMT2, SLA, SLC20A2, SLC25A27, SLC35A1, SLC35A4, SLC50A1, SLITRK1, SMIM7, SNAPC4, SNX22,
SORBS2, SP140, SPAG11B, SPATA8, SPIN3, SPTLC1, SUGP1, TBCE, TBPL1, TEC, TLK1, TLL2, TMEM237, TMEM42, TMEM9, TNC, TNFAIP6, TNFRSF10C, TOMM7, TRIM2, TRIM37, TRIM43, TRIM43B, TRRAP, TSTD1,
TXNDC15, U2SURP, UBE3A, UNC45A, VSNL1, WFDC9, ZBTB2, ZC3H14, ZCCHC17, ZEB2, ZNF174, ZNF280D, ZNF311, ZNF32, ZNF391, ZNF408, ZNF580, ZNF581, ZNF593, ZNF607, ZNF688
